MAP kinase tyrosine phosphatase activity
Canis lupus familiaris, Gene Ontology annotations

Catalysis of the reaction: MAP kinase tyrosine phosphate + H2O = MAP kinase tyrosine + phosphate.

Identifier: GO:0033550
Synonyms: tyrosine-specific MAP kinase phosphatase activity
Parent terms: is a protein tyrosine phosphatase activity; is a MAP kinase phosphatase activity
Aspect: molecular function
Evidence codes: IBA biological aspect of ancestor; IEA electronic annotation

Genes annotated directly (5):
- DUSP10 (dual specificity phosphatase 10): enables, IBA; IEA
- DUSP6 (dual specificity phosphatase 6): enables, IBA; IEA
- DUSP8 (dual specificity phosphatase 8): enables, IEA
- DUSP16 (dual specificity phosphatase 16): enables, IBA; IEA
- DUSP9 (dual specificity phosphatase 9): enables, IEA
